Organism: Homo sapiens
Source: Harmonizome dataset GO Cellular Component Annotations 2023
Set type: cellular component
Association: gene-cellular component associations from curated gene annotations
Measurement: association by literature curation

Genes (7):
PXK, SNX10, SNX16, USP50, USP8, WDR81, WDR91

Gene list: extrinsic component of endosome membrane
The component of an endosome membrane consisting of gene products and protein complexes that are loosely bound to one of its surfaces, but not integrated into the hydrophobic region. (Gene Ontology, GO_0031313)
Link: http://amigo.geneontology.org/amigo/term/GO:0031313
